decreased susceptibility to diet-induced obesity
Mus musculus (genes given as human orthologs), Harmonizome dataset MPO Gene-Phenotype Associations

less likely to become excessively overweight or to increase fat in the subcutaneous connective tissue as a result of consuming a diet geared to increase body fat (Mammalian Phenotype Ontology, MP_0005659)

Link: http://www.informatics.jax.org/searches/Phat.cgi?id=MP:0005659
Set type: phenotype
Association: gene-phenotype associations from phenotyping studies of knockout mice
Measurement: association by various assays depending on phenotype

Genes (97):
PASK, FOXS1, SLC27A5, AKT2, ABCG1, MIR378A, SLC25A25, NR2C2, DGAT1, NPC1L1, ACOT11, LCLAT1, FABP5, SGMS2, INPP5K, PDE10A, CAV1, SERTAD2, RLN3, NCOR1, ADIPOR2, TBC1D1, MOGAT2, MTM1, ITPRID2,
LIPE, FTO, FABP2, UCP1, KCNA3, CNOT3, MAPK8, MARK2, AHNAK, PRKAR2B, CRTC3, ESRRA, CAMKK2, PRCP, GDF3, PPARGC1A, PRKAB1, DUSP1, INPPL1, GATM, CIDEC, CRBN, GPR50, PPARG, CBL,
RMI1, SRA1, HMGA2, RCAN2, ARID5B, PNRC2, SOCS3, MARK4, GPR21, PNLIP, MAPK13, SDC3, NMUR2, MFSD2A, COL1A1, SLC13A5, MBOAT4, MCHR1, CACNA1B, CERS6, SAMD4A, PLIN2, GALP, COL5A3, RGPD1,
NCOA3, TNF, AEBP1, GHSR, CREBBP, PLIN1, AGTR2, SIK3, CACNA1G, HADH, PTPN1, KCNJ11, CNR1, SCD, LRP6, MARK3, NOCT, TRPV1, AKT1, AHSG, SLC16A1, BCAT2
